osteogenesis imperfecta type 6
Danio rerio, Alliance of Genome Resources disease annotations

An osteogenesis imperfecta that has material basis in mutation in the SERPINF1 gene on chromosome 17p13.3.

Identifier: DOID:0110350
Synonyms: OI6; OI, type VI; osteogenesis imperfecta, type VI; SERPINF1-RELATED CONDITION
Parent terms: is a monogenic disease; is a osteogenesis imperfecta
Evidence codes: IEA electronic annotation

Associated genes (1):
- serpinf1 (serpin peptidase inhibitor, clade F (alpha-2 antiplasmin, pigment epithelium derived factor), member 1): implicated via orthology, IEA based on SERPINF1 (Hsa), Serpinf1 (Mmu)
